Organism: Xenopus tropicalis
Source: Alliance of Genome Resources disease annotations
Evidence codes: IEA electronic annotation

Associated genes (1):
- lfng (LFNG O-fucosylpeptide 3-beta-N-acetylglucosaminyltransferase): implicated via orthology, IEA based on LFNG (Hsa)

Disease: spondylocostal dysostosis 3
A spondylocostal dysostosis that has material basis in homozygous or compound heterozygous mutation in the LFNG gene on chromosome 7p22.3.
Identifier: DOID:0112361
Synonyms: SCDO3; spondylocostal dysostosis 3, autosomal recessive
Parent terms: is a Spondylocostal Dysostosis, Autosomal Recessive
